condensed nuclear chromosome, centromeric region
Homo sapiens, Harmonizome dataset COMPARTMENTS Text-mining Protein Localization Evidence Scores

The region of a condensed chromosome in the nucleus that includes the centromere and associated proteins, including the kinetochore. In monocentric chromosomes, this region corresponds to a single area of the chromosome, whereas in holocentric chromosomes, it is evenly distributed along the chromosome. (Gene Ontology, GO_0000780)

Set type: cellular component
Association: protein-cellular component associations from automated text-mining of biomedical literature
Measurement: association by text-mining

Genes (18):
BCAS2, SKA3, SKA1, NUFIP1, SKA2, AURKB, KNL1, CKAP5, APTX, PPP1R7, MIS12, NUF2, NDC80, CENPS, CENPC, LRPAP1, INCENP, BUB1B
